MP:0002051 increased skin papilloma incidence
Mus musculus, Enrichr library MGI Mammalian Phenotype 2017

Set type: genes associated with a phenotype

Genes (19):
- Atp2a2 (ATPase, Ca++ transporting, cardiac muscle, slow twitch 2)
- Atp2c1 (ATPase, Ca++-sequestering)
- Aurkb (aurora kinase B)
- Cd34 (CD34 antigen)
- CDK11A
- Cyld (CYLD lysine 63 deubiquitinase)
- Egr1 (early growth response 1)
- Errfi1 (ERBB receptor feedback inhibitor 1)
- Gstp1 (glutathione S-transferase, pi 1)
- Kras (Kras proto-oncogene, GTPase)
- Krt14 (keratin 14)
- Krt9 (keratin 9)
- Mapkapk5 (MAP kinase-activated protein kinase 5)
- Ppard (peroxisome proliferator activator receptor delta)
- Prkca (protein kinase C, alpha)
- Prkch (protein kinase C, eta)
- Sfn (stratifin)
- Tnfrsf1a (tumor necrosis factor receptor superfamily, member 1a)
- Trp53 (transformation related protein 53)
